Myeloid dendritic cell, Breast, Breast Cancer
Homo sapiens, CellMarker 2.0

Cell Ontology: CL:0000782
Papers: Single-cell RNA sequencing reveals cell heterogeneity and transcriptome profile of breast cancer lymph node metastasis. Oncogenesis 2021 (PMID 34611125)
Tissue: Breast
Condition: Breast Cancer

Marker genes (2):
- LAMP3 (lysosome associated membrane protein 3): experiment (PMID 34611125)
- CCR7 (C-C motif chemokine receptor 7): experiment (PMID 34611125)
